GO term: positive regulation of gamma-delta T cell differentiation
Species: Mus musculus
Database: Gene Ontology annotations
Description: Any process that activates or increases the frequency, rate or extent of gamma-delta T cell differentiation.
Identifier: GO:0045588
Synonyms: positive regulation of gamma-delta T lymphocyte differentiation; positive regulation of gamma-delta T-cell differentiation; positive regulation of gamma-delta T-lymphocyte differentiation; up regulation of gamma-delta T cell differentiation; up-regulation of gamma-delta T cell differentiation; upregulation of gamma-delta T cell differentiation
Parent terms: is a positive regulation of T cell differentiation; is a regulation of gamma-delta T cell differentiation; is a positive regulation of gamma-delta T cell activation
Regulates: positively regulates gamma-delta T cell differentiation
Aspect: biological process
Evidence codes: IEA electronic annotation; IGI genetic interaction; IMP mutant phenotype; ISO sequence orthology

Genes annotated directly (11):
- Gimap3 (GTPase, IMAP family member 3): involved in, ISO
- Gimap5 (GTPase, IMAP family member 5): involved in, ISO
- Lck (lck proto-oncogene, Src family tyrosine kinase): acts upstream of or within, IMP (positively regulates gamma-delta T cell differentiation) PMID:7807014
- Lef1 (lymphoid enhancer binding factor 1): involved in, IMP PMID:23562159
- Nckap1l (NCK associated protein 1 like): involved in, IMP PMID:19015308
- Ptprc (protein tyrosine phosphatase receptor type C): acts upstream of or within, IMP (positively regulates gamma-delta T cell differentiation) PMID:7807014
- Sox13 (SRY (sex determining region Y)-box 13): involved in, IMP PMID:23562159
- Sox4 (SRY (sex determining region Y)-box 4): involved in, IMP PMID:23562159
- Stat5a (signal transducer and activator of transcription 5A): acts upstream of or within, IGI with Stat5b (positively regulates gamma-delta T cell differentiation) PMID:15294943 | involved in, IEA
- Stat5b (signal transducer and activator of transcription 5B): acts upstream of or within, IGI with Stat5a (positively regulates gamma-delta T cell differentiation) PMID:15294943 | involved in, IEA
- Syk (spleen tyrosine kinase): acts upstream of or within, IMP (occurs in thymus; positively regulates gamma-delta T cell differentiation) PMID:7477352; IMP (occurs in intestine; positively regulates gamma-delta T cell differentiation) PMID:8790395
